GO term: RNA export from nucleus
Species: Xenopus tropicalis
Database: Gene Ontology annotations
Description: The directed movement of RNA from the nucleus to the cytoplasm.
Identifier: GO:0006405
Synonyms: RNA export from cell nucleus; RNA export out of nucleus; RNA transport from nucleus to cytoplasm; RNA-nucleus export
Parent terms: is a RNA transport; is a nuclear export
Child terms with annotated genes: mRNA export from nucleus (34); snRNA export from nucleus (2); tRNA export from nucleus (2)
Aspect: biological process
Evidence codes: IBA biological aspect of ancestor; ISS sequence or structural similarity

Genes annotated directly (1):
- alyref (Aly/REF export factor): acts upstream of or within, ISS

Genes annotated directly: involved in, IBA (11):
- exd3 (exonuclease 3'-5' domain containing 3)
- LOC100486598 (exportin-5)
- nup153 (nucleoporin 153kDa)
- nup155 (nucleoporin 155kDa)
- nup188 (nucleoporin 188kDa)
- nup214 (nucleoporin 214)
- nup62 (nucleoporin 62kDa)
- nup98 (nucleoporin 98)
- rae1 (ribonucleic acid export 1)
- xpo5 (exportin 5)
- xpo5.2 (exportin 5, gene 2)

Further genes annotated to more specific terms (36):
ddx39b tpr pcid2 thoc6 nup88 mcm3ap fyttd1 nup107 nxf1 nxt2 sarnp fmr1 phax ddx19b ncbp2 ddx25 nup133 LOC100497901 poldip3 nup85 thoc2 thoc5 thoc3 thoc1 ddx39a
thoc7 gle1 sem1 nol6 ncbp1 zc3h11a nup93 eny2 iws1 LOC100490733 xpot
